retinol metabolic process
Danio rerio, Gene Ontology annotations

The chemical reactions and pathways involving retinol, one of the three compounds that makes up vitamin A.

Identifier: GO:0042572
Synonyms: retinol metabolism; vitamin A1 alcohol metabolic process; vitamin A1 alcohol metabolism; vitamin A1 metabolic process; vitamin A1 metabolism
Parent terms: is a retinoid metabolic process; is a primary alcohol metabolic process; is a hormone metabolic process; is a olefinic compound metabolic process
Aspect: biological process
Evidence codes: IBA biological aspect of ancestor; IEA electronic annotation; IGI genetic interaction; IMP mutant phenotype

Genes annotated directly (5):
- lrata (lecithin retinol acyltransferase a): involved in, IEA; IBA
- lratb.1 (lecithin retinol acyltransferase b, tandem duplicate 1): acts upstream of or within, IGI with ZFIN:ZDB-MRPHLNO-050316-3, ZFIN:ZDB-MRPHLNO-070313-1 PMID:17098734; IMP PMID:17098734
- rdh8b (retinol dehydrogenase 8b): involved in, IBA
- retsat.2 (retinol saturase, tandem duplicate 2): involved in, IBA
- si:dkey-30k22.5 (si:dkey-30k22.5): involved in, IEA; IBA

Genes annotated directly: involved in, IEA (12):
- si:dkey-177p2.18 (si:dkey-177p2.18)
- rdh20 (retinol dehydrogenase 20)
- rdh14b (retinol dehydrogenase 14b)
- si:dkey-73n8.3 (si:dkey-73n8.3)
- rpe65b (retinoid isomerohydrolase RPE65 b)
- rdh10b (retinol dehydrogenase 10b)
- si:dkey-94e7.2 (si:dkey-94e7.2)
- rpe65a (retinoid isomerohydrolase RPE65 a)
- rdh12 (retinol dehydrogenase 12)
- dgat2 (diacylglycerol O-acyltransferase 2)
- rpe65c (retinoid isomerohydrolase RPE65 c)
- rdh12l (retinol dehydrogenase 12, like)
